Transcription factor: FOXN2 (forkhead box N2)
Species: Homo sapiens
Database: ChEA3 tissue library, skin
Content: genes co-expressed with the factor in samples of this tissue

Co-expressed genes (300):
OSBPL8, CFAP97, RAP2A, MREG, TMEM106B, EPS15, CPEB2, MAP3K1, NAB1, FEM1B, SLC19A2, DNAJB14, PLEKHF2, TMEM64, TMEM168, CMPK1, GNG12, HIPK3, CLCN3, GTF2A1, FAM135A, MOB1B, CMTM6, PPP1R2, ADSS2,
RASA2, PCMTD1, CTDSPL2, AP1AR, ZNRF2, IL33, CDC42SE2, MIER3, PYURF, FAM76B, NDUFA5, CUL5, UBL3, ARHGAP12, ARL5A, SIAH1, ZFAND6, PCMTD2, REST, RAB14, MARCHF1, SLC2A13, ST3GAL6, MAP3K2, NHLRC3,
PRKAR1A, RMND5A, ZC2HC1A, POLR2M, AFTPH, LRRC1, PRKAA1, TMEM65, FBXO3, MBNL2, ZNF24, RCAN3, PPP4R3A, IPMK, ABCA5, ZDHHC17, FBXW7, KIF21A, CLASP2, STX7, NUDT4, LYPLA1, UGCG, KRR1, PI4K2B,
MXI1, CLINT1, ZBTB6, KCTD3, NIPAL1, LMBRD2, ANKRD46, N4BP2L1, GALNT1, SMARCAD1, BRWD3, FZD6, KIF13A, SHTN1, APPL1, ATP7A, ARAP2, EIF4E, C2orf69, ZBTB10, CARNMT1, SGK3, SLC30A9, EVI5, SPOPL,
HIPK1, ITPRID2, H3-3B, NDFIP2, UBE3A, HOOK3, NHLRC2, PJA2, BCL2, SLC25A30, KATNBL1, RAB6A, AADACL2, HYCC2, P2RY14, GATM, CMTR2, ATP6V1A, FAM204A, P2RY1, PGGT1B, RNF149, CLPX, CD1A, KMT2E,
RWDD4, EGLN1, ANKRD13C, MAT2B, RAB11A, CD1E, PREPL, PLEKHA2, TMED2, TPRG1, SREK1IP1, FCHO2, PGAP1, MBTD1, ZBTB33, GCA, ZBTB43, ID4, CLDND1, YTHDC1, ZC3H11A, OXR1, LRIG2, BTC, RAPGEF4,
GAN, YTHDC2, PPM1B, SLC9C1, VPS36, SMAD5, CNTNAP3B, GALC, PRRC1, DPY19L4, MKRN1, MBOAT2, CD9, FBXL4, GCH1, LRRC75A, TMX1, PLEKHA1, RSL24D1, ACADL, CDC37L1, SCAMP1, SRGAP2C, TSPAN13, SLMAP,
CEP44, TRA2A, CLDN8, PANK3, ABI1, VAPA, MAPK8, LNPK, MAGT1, MAP4K5, CLEC2A, SMIM13, LRRC8B, CA13, OTUD1, SLC44A1, SHOC2, TULP4, ARHGAP5, RPL23, HPGD, SLC22A3, CHPT1, THAP5, ZRANB2,
CD200R1, BCL11B, STK24, NPY1R, CH507-9B2.9, TANC1, RETREG1, IMPACT, SLC35F5, NEBL, ITM2A, RAB1A, LEPR, BMI1, ATAD2B, LRRK2, USP6, ZC3H12C, MTHFD2L, SNX16, GIPC2, SLC25A40, RNF13, CCDC152, HAL,
XK, FGFR1OP2, ZNF273, RLIG1, TAPT1, EMB, ZNF654, MMD, RAB28, PPM1A, PDCD4, SGPP1, SPAG16, ZNF677, PCGF5, MDFIC, RAB18, IL1RAP, CD2AP, ZFP14, ZNF772, DPP8, TRPM7, SLC16A10, PEX13,
MARCHF7, VBP1, PM20D2, SEPSECS, INO80D, RSBN1L, TRAPPC6B, CNOT6, TFAP2C, NAP1L2, CYP39A1, CNOT6L, PCF11, BCAP29, RP11-569G9.7, NIN, TRIT1, XRN1, PAQR3, ARHGEF35, ZNF548, AFF1, SLC35A3, LY75, ANGEL2,
SP3, ZDHHC21, CELF2, STXBP3, ZBTB18, ZKSCAN1, RAB10, SVIP, RIOX2, ZC3H6, ARL4A, RP11-386B1.1, LDLRAD3, CBR4, PRIMPOL, HEATR5B, APPBP2, NPTN, GDI2, DENND6A, GLB1L3, ABCD3, GLCCI1, FDX1, NAPEPLD
